Disease: pancreatic cancer
Species: Mus musculus
Database: Alliance of Genome Resources disease annotations
Description: An endocrine gland cancer located in the pancreas.
Identifier: DOID:1793
Synonyms: cancer of pancreas; cancer of the pancreas; malignant neoplasm of body of pancreas; malignant neoplasm of head of pancreas; malignant neoplasm of tail of pancreas; pancreas cancer
Parent terms: is a endocrine gland cancer; is a Pancreatic Neoplasms
Child terms with annotated genes: malignant exocrine pancreas neoplasm (141); pancreatic endocrine carcinoma (9); islet cell tumor (13); non-functioning pancreatic endocrine tumor (2)
Evidence codes: IEA electronic annotation

Associated genes (220):
- Gstp2: implicated via orthology, IEA based on GSTP1 (Hsa)
- Itga9: implicated via orthology, IEA based on ITGA9 (Hsa)
- Gstp1: implicated via orthology, IEA based on GSTP1 (Hsa)
- Ret: marker via orthology, IEA based on RET (Hsa)
- Artn (artemin): marker via orthology, IEA based on ARTN (Hsa)
- Il10: implicated via orthology, IEA based on IL10 (Hsa) | marker via orthology, IEA based on IL10 (Hsa)
- Dpyd (dihydropyrimidine dehydrogenase): marker via orthology, IEA based on DPYD (Hsa) | implicated via orthology, IEA based on DPYD (Hsa)
- Aldh1a1: marker via orthology, IEA based on ALDH1A1 (Hsa)
- Adam9: marker via orthology, IEA based on ADAM9 (Hsa)
- Serpina1a: marker via orthology, IEA based on SERPINA1 (Hsa)
- Cckbr: marker via orthology, IEA based on Cckbr (Rno) | implicated via orthology, IEA based on CCKBR (Hsa); IEA based on Cckbr (Rno)
- Cacybp: marker via orthology, IEA based on CACYBP (Hsa)
- Egfr: implicated via orthology, IEA based on EGFR (Hsa)
- Il4ra: marker via orthology, IEA based on IL4R (Hsa)
- Sf3b4: marker via orthology, IEA based on SF3B4 (Hsa)
- Bid (BH3 interacting domain death agonist): implicated via orthology, IEA based on BID (Hsa)
- Cdkn2a: implicated via orthology, IEA based on CDKN2A (Hsa)
- Rad54l: implicated via orthology, IEA based on RAD54L (Hsa)
- Apoe: marker via orthology, IEA based on APOE (Hsa)
- Sod1: marker via orthology, IEA based on SOD1 (Hsa)
- Sel1l (sel-1 suppressor of lin-12-like (C. elegans)): implicated via orthology, IEA based on SEL1L (Hsa)
- Mgmt: marker via orthology, IEA based on MGMT (Hsa)
- Ahr: marker via orthology, IEA based on AHR (Hsa)
- Daxx: marker via orthology, IEA based on DAXX (Hsa)
- Fancg: implicated via orthology, IEA based on FANCG (Hsa)
- Itga4: implicated via orthology, IEA based on ITGA4 (Hsa)
- Rxra: implicated via orthology, IEA based on RXRA (Hsa)
- Agr2: marker via orthology, IEA based on AGR2 (Hsa)
- A4gnt: marker via orthology, IEA based on A4GNT (Hsa)
- Fasl: implicated via orthology, IEA based on FASLG (Hsa) | marker via orthology, IEA based on FASLG (Hsa)
- Ercc1: implicated via orthology, IEA based on ERCC1 (Hsa)
- Gstp3: implicated via orthology, IEA based on GSTP1 (Hsa)
- Egf: marker via orthology, IEA based on EGF (Hsa)
- Ntrk1: marker via orthology, IEA based on NTRK1 (Hsa)
- Atrx: marker via orthology, IEA based on ATRX (Hsa)
- Eif4a3l1: marker via orthology, IEA based on EIF4A3 (Hsa)
- Braf: implicated via orthology, IEA based on BRAF (Hsa)
- Tymp: implicated via orthology, IEA based on TYMP (Hsa)
- Capn10: implicated via orthology, IEA based on CAPN10 (Hsa)
- Anxa1: implicated via orthology, IEA based on ANXA1 (Hsa)
- Cdkn2b: implicated via orthology, IEA based on CDKN2A (Hsa)
- Apoa1: marker via orthology, IEA based on APOA1 (Hsa)
- Ang: marker via orthology, IEA based on ANG (Hsa)
- Cdc42 (cell division cycle 42): marker via orthology, IEA based on CDC42 (Hsa)
- Stk11: implicated via orthology, IEA based on STK11 (Hsa)
- Trp53: implicated via orthology, IEA based on TP53 (Hsa)
- Xrcc1: implicated via orthology, IEA based on XRCC1 (Hsa)
- Serpina1c (serine (or cysteine) peptidase inhibitor, clade A, member 1C): marker via orthology, IEA based on SERPINA1 (Hsa)
- Ppard: marker via orthology, IEA based on PPARD (Hsa)
- Acvr1: marker via orthology, IEA based on ACVR1 (Hsa)
- Ins2: implicated via orthology, IEA based on INS (Hsa)
- Lum: marker via orthology, IEA based on LUM (Hsa)
- Muc1: implicated via orthology, IEA based on MUC1 (Hsa) | marker via orthology, IEA based on MUC1 (Hsa)
- Slco2b1: marker via orthology, IEA based on SLCO2B1 (Hsa)
- Palld: implicated via orthology, IEA based on PALLD (Hsa)
- Nat2 (N-acetyltransferase 2 (arylamine N-acetyltransferase)): implicated via orthology, IEA based on NAT1 (Hsa); IEA based on NAT1 (Hsa), NAT2 (Hsa)
- Eif4a3: marker via orthology, IEA based on EIF4A3 (Hsa)
- Nuf2: marker via orthology, IEA based on NUF2 (Hsa)
- Ifng: marker via orthology, IEA based on IFNG (Hsa)
- Cldn13: marker via orthology, IEA based on CLDN4 (Hsa)
- Tgfb1: marker via orthology, IEA based on TGFB1 (Hsa)
- Abcc5: marker via orthology, IEA based on ABCC5 (Hsa)
- Muc16: marker via orthology, IEA based on MUC16 (Hsa)
- Muc5ac: marker via orthology, IEA based on MUC5AC (Hsa)
- Ccng1: implicated via orthology, IEA based on CCNG1 (Hsa)
- L1cam: implicated via orthology, IEA based on L1CAM (Hsa)
- Cycs: implicated via orthology, IEA based on CYCS (Hsa)
- Apaf1: marker via orthology, IEA based on APAF1 (Hsa)
- Hs3st2: implicated via orthology, IEA based on HS3ST2 (Hsa)
- Fanca: implicated via orthology, IEA based on FANCA (Hsa)
- Palb2: implicated via orthology, IEA based on PALB2 (Hsa)
- Gdnf: marker via orthology, IEA based on GDNF (Hsa)
- Apc: implicated via orthology, IEA based on APC (Hsa)
- Ptgs2 (prostaglandin-endoperoxide synthase 2): implicated via orthology, IEA based on PTGS2 (Hsa) | marker via orthology, IEA based on PTGS2 (Hsa)
- Akt1: marker via orthology, IEA based on AKT1 (Hsa) | implicated via orthology, IEA based on AKT1 (Hsa)
- Mtor: implicated via orthology, IEA based on Mtor (Rno)
- Mpo: implicated via orthology, IEA based on MPO (Hsa)
- Il2: implicated via orthology, IEA based on IL2 (Hsa)
- Bag3: marker via orthology, IEA based on BAG3 (Hsa)
- Casp9: implicated via orthology, IEA based on CASP9 (Hsa)
- Itga11: implicated via orthology, IEA based on ITGA11 (Hsa)
- Agtr2: marker via orthology, IEA based on AGTR2 (Hsa)
- Abcc3: marker via orthology, IEA based on ABCC3 (Hsa)
- Rad51: marker via orthology, IEA based on Rad51 (Rno)
- Smad3: implicated via orthology, IEA based on SMAD3 (Hsa)
- Ugt1a7c: implicated via orthology, IEA based on UGT1A7 (Hsa)
- Aldh1a7: marker via orthology, IEA based on ALDH1A1 (Hsa)
- Thbs1: marker via orthology, IEA based on THBS1 (Hsa) | implicated via orthology, IEA based on THBS1 (Hsa)
- Hgf: marker via orthology, IEA based on HGF (Hsa)
- Tcf7l2: implicated via orthology, IEA based on TCF7L2 (Hsa)
- Il4: marker via orthology, IEA based on IL4 (Hsa) | implicated via orthology, IEA based on IL4 (Hsa)
- Il3: marker via orthology, IEA based on IL3 (Hsa)
- Cldn4: marker via orthology, IEA based on CLDN4 (Hsa)
- Lig4: implicated via orthology, IEA based on LIG4 (Hsa)
- Casp8: implicated via orthology, IEA based on CASP8 (Hsa)
- Atr: implicated via orthology, IEA based on ATR (Hsa)
- Xrcc3: implicated via orthology, IEA based on XRCC3 (Hsa)
- Fgf2: marker via orthology, IEA based on FGF2 (Hsa)
- Gnas: marker via orthology, IEA based on GNAS (Hsa)
- Acvr1b: implicated via orthology, IEA based on ACVR1B (Hsa)
- Mgat4a: marker via orthology, IEA based on MGAT4A (Hsa)
- Muc6 (mucin 6, gastric): marker via orthology, IEA based on MUC6 (Hsa)
- Ang2: marker via orthology, IEA based on ANG (Hsa)
- Mmp9: marker via orthology, IEA based on MMP9 (Hsa)
- Ngfr: marker via orthology, IEA based on NGFR (Hsa)
- Epha3: implicated via orthology, IEA based on EPHA3 (Hsa)
- Men1: implicated via orthology, IEA based on MEN1 (Hsa)
- Xpc: implicated via orthology, IEA based on XPC (Hsa)
- Msln: marker via orthology, IEA based on MSLN (Hsa)
- Rabl3: implicated via orthology, IEA based on RABL3 (Hsa)
- Pdgfra: marker via orthology, IEA based on PDGFRA (Hsa)
- Met: marker via orthology, IEA based on Met (Rno); IEA based on MET (Hsa)
- Ptch1: marker via orthology, IEA based on PTCH1 (Hsa)
- Sncg: marker via orthology, IEA based on SNCG (Hsa)
- Snw1 (SNW domain containing 1): implicated via orthology, IEA based on SNW1 (Hsa)
- Tgfa: marker via orthology, IEA based on TGFA (Hsa) | implicated via orthology, IEA based on Tgfa (Rno)
- Pfn1: marker via orthology, IEA based on PFN1 (Hsa)
- Cdk4: marker via orthology, IEA based on CDK4 (Hsa), Cdk4 (Rno)
- Ilk: implicated via orthology, IEA based on ILK (Hsa)
- Brca2: implicated via orthology, IEA based on BRCA2 (Hsa)
- Arpc1a: implicated via orthology, IEA based on ARPC1A (Hsa)
- Mtrr (5-methyltetrahydrofolate-homocysteine methyltransferase reductase): implicated via orthology, IEA based on MTRR (Hsa)
- Serpina1b: marker via orthology, IEA based on SERPINA1 (Hsa)
- Igf1: implicated via orthology, IEA based on IGF1 (Hsa)
- Ugt1a8: implicated via orthology, IEA based on UGT1A7 (Hsa)
- Ccr4: marker via orthology, IEA based on CCR4 (Hsa)
- Kras: implicated via orthology, IEA based on KRAS (Hsa)
- Cap1: marker via orthology, IEA based on CAP1 (Hsa)
- Dnmt1: marker via orthology, IEA based on DNMT1 (Hsa)
- Xpo1: marker via orthology, IEA based on XPO1 (Hsa)
- Brca1: implicated via orthology, IEA based on BRCA1 (Hsa)
- Ang6: marker via orthology, IEA based on ANG (Hsa)
- E2f1: marker via orthology, IEA based on E2f1 (Rno)
- Ang4: marker via orthology, IEA based on ANG (Hsa)
- Manf: implicated via orthology, IEA based on MANF (Hsa)
- Aldh2: implicated via orthology, IEA based on ALDH2 (Hsa)
- Acvr2a: marker via orthology, IEA based on ACVR2A (Hsa)
- Mki67: implicated via orthology, IEA based on MKI67 (Hsa) | marker via orthology, IEA based on MKI67 (Hsa)
- Ercc4: implicated via orthology, IEA based on ERCC4 (Hsa)
- Nat3: implicated via orthology, IEA based on NAT1 (Hsa); IEA based on NAT1 (Hsa), NAT2 (Hsa)
- Il6: marker via orthology, IEA based on IL6 (Hsa)
- Bcl2l1 (BCL2-like 1): implicated via orthology, IEA based on BCL2L1 (Hsa)
- Mtr: implicated via orthology, IEA based on MTR (Hsa)
- Mmp2: marker via orthology, IEA based on MMP2 (Hsa)
- Nap1l1: implicated via orthology, IEA based on NAP1L1 (Hsa)
- Smad2: marker via orthology, IEA based on SMAD2 (Hsa)
- Abo: implicated via orthology, IEA based on ABO (Hsa)
- Rela: marker via orthology, IEA based on RELA (Hsa)
- Cxcr4: marker via orthology, IEA based on CXCR4 (Hsa)
- Cat: marker via orthology, IEA based on CAT (Hsa)
- Fancc: implicated via orthology, IEA based on FANCC (Hsa)
- Icam1: marker via orthology, IEA based on ICAM1 (Hsa)
- Adm: implicated via orthology, IEA based on ADM (Hsa)
- Serpina1e: marker via orthology, IEA based on SERPINA1 (Hsa)
- Alb: marker via orthology, IEA based on ALB (Hsa)
- Mthfr: implicated via orthology, IEA based on MTHFR (Hsa)
- Nos2 (nitric oxide synthase 2, inducible): marker via orthology, IEA based on NOS2 (Hsa)
- B3galt5: marker via orthology, IEA based on B3GALT5 (Hsa)
- Bad: implicated via orthology, IEA based on BAD (Hsa)
- Cftr: implicated via orthology, IEA based on CFTR (Hsa)
- Fscn1 (fascin actin-bundling protein 1): marker via orthology, IEA based on FSCN1 (Hsa)
- Apoa4: marker via orthology, IEA based on APOA4 (Hsa)
- Smad7: marker via orthology, IEA based on SMAD7 (Hsa)
- Kdr: implicated via orthology, IEA based on KDR (Hsa)
- Atm: implicated via orthology, IEA based on ATM (Hsa) | marker via orthology, IEA based on ATM (Hsa)
- Bub1b (BUB1B, mitotic checkpoint serine/threonine kinase): marker via orthology, IEA based on BUB1B (Hsa)
- Muc4: marker via orthology, IEA based on MUC4 (Hsa) | implicated via orthology, IEA based on MUC4 (Hsa)
- Chek1: implicated via orthology, IEA based on CHEK1 (Hsa)
- Hspb1: implicated via orthology, IEA based on HSPB1 (Hsa)
- Il13ra2: implicated via orthology, IEA based on IL13RA2 (Hsa)
- Alox5: marker via orthology, IEA based on ALOX5 (Hsa)
- Bag4: marker via orthology, IEA based on BAG4 (Hsa)
- Adgre5: marker via orthology, IEA based on ADGRE5 (Hsa)
- Recql: implicated via orthology, IEA based on RECQL (Hsa)
- Uck2: marker via orthology, IEA based on UCK2 (Hsa)
- Runx3 (runt related transcription factor 3): implicated via orthology, IEA based on RUNX3 (Hsa)
- Ager: marker via orthology, IEA based on AGER (Hsa)
- Ang5: marker via orthology, IEA based on ANG (Hsa)
- Rrm2 (ribonucleotide reductase M2): implicated via orthology, IEA based on RRM2 (Hsa)
- Pparg: implicated via orthology, IEA based on PPARG (Hsa)
- Nat1: implicated via orthology, IEA based on NAT1 (Hsa); IEA based on NAT1 (Hsa), NAT2 (Hsa)
- Serpina1d: marker via orthology, IEA based on SERPINA1 (Hsa)
- Cbx7: marker via orthology, IEA based on CBX7 (Hsa)
- Ccnd1 (cyclin D1): marker via orthology, IEA based on CCND1 (Hsa) | implicated via orthology, IEA based on CCND1 (Hsa)
- Sod2: implicated via orthology, IEA based on SOD2 (Hsa) | marker via orthology, IEA based on SOD2 (Hsa)
- Adh1: implicated via orthology, IEA based on ADH1C (Hsa)
- Abcc2 (ATP-binding cassette, sub-family C member 2): marker via orthology, IEA based on ABCC2 (Hsa)
- Mtap (methylthioadenosine phosphorylase): marker via orthology, IEA based on MTAP (Hsa)
- Lig3: implicated via orthology, IEA based on LIG3 (Hsa)
- Ins1: implicated via orthology, IEA based on INS (Hsa)
- Mir107: marker via orthology, IEA based on MIR107 (Hsa)
- Vcam1: marker via orthology, IEA based on VCAM1 (Hsa)
- Bmi1: marker via orthology, IEA based on BMI1 (Hsa)
- Spp1: implicated via orthology, IEA based on SPP1 (Hsa)
- Smo: marker via orthology, IEA based on SMO (Hsa)
- Ang3 (angiogenin, ribonuclease A family, member 3): marker via orthology, IEA based on ANG (Hsa)
- Ugt1a9: implicated via orthology, IEA based on UGT1A7 (Hsa)
- Il1a: marker via orthology, IEA based on IL1A (Hsa)
- Paf1: implicated via orthology, IEA based on PAF1 (Sce)
- Il1b: implicated via orthology, IEA based on IL1B (Hsa) | marker via orthology, IEA based on IL1B (Hsa)
- Eif4a3l2: marker via orthology, IEA based on EIF4A3 (Hsa)
- Vhl: implicated via orthology, IEA based on VHL (Hsa)
- Il13: implicated via orthology, IEA based on IL13 (Hsa) | marker via orthology, IEA based on IL13 (Hsa)
- Ercc2: implicated via orthology, IEA based on ERCC2 (Hsa)
- Hdac1: marker via orthology, IEA based on HDAC1 (Hsa)
- Rap1gap: marker via orthology, IEA based on RAP1GAP (Hsa)
- Ncam1: marker via orthology, IEA based on NCAM1 (Hsa) | implicated via orthology, IEA based on NCAM1 (Hsa)
- Cyp17a1 (cytochrome P450, family 17, subfamily a, polypeptide 1): implicated via orthology, IEA based on CYP17A1 (Hsa)
- Ogg1: implicated via orthology, IEA based on OGG1 (Hsa)
- Tgfbr2: marker via orthology, IEA based on TGFBR2 (Hsa) | implicated via orthology, IEA based on TGFBR2 (Hsa)
- Ccl20: marker via orthology, IEA based on CCL20 (Hsa)
- Ezh2: marker via orthology, IEA based on Ezh2 (Rno)
- Adam15: marker via orthology, IEA based on ADAM15 (Hsa)
- Polb: implicated via orthology, IEA based on POLB (Hsa)
- Cckar: marker via orthology, IEA based on CCKAR (Hsa), Cckar (Rno)
- Wnt9a: implicated via orthology, IEA based on WNT9A (Hsa)
- Smad4: implicated via orthology, IEA based on SMAD4 (Hsa)
- Igf1r: implicated via orthology, IEA based on IGF1R (Hsa)
- Map2k4: implicated via orthology, IEA based on MAP2K4 (Hsa)
- Xrcc2 (X-ray repair complementing 2): implicated via orthology, IEA based on XRCC2 (Hsa)

Further genes annotated to more specific terms (85):
- Mapk3 (mitogen-activated protein kinase 3)
- Akt3 (Akt serine/threonine kinase 3)
- Ace (angiotensin I converting enzyme)
- Mapk9 (mitogen-activated protein kinase 9)
- Ccne2 (cyclin E2)
- Krt7 (keratin 7)
- Muc5b (mucin 5, subtype B, tracheobronchial)
- Rac1 (Rac family small GTPase 1)
- Apoc1 (apolipoprotein C-I)
- Cdk6 (cyclin dependent kinase 6)
- Anxa8 (annexin A8)
- Plat (plasminogen activator, tissue)
- Vegfc (vascular endothelial growth factor C)
- Cfhr2 (complement factor H-related 2)
- Got1 (glutamic-oxaloacetic transaminase 1, soluble)
- Adam8 (a disintegrin and metallopeptidase domain 8)
- Fubp1 (far upstream element (FUSE) binding protein 1)
- Map2k1 (mitogen-activated protein kinase kinase 1)
- Glipr2 (GLI pathogenesis-related 2)
- Foxm1 (forkhead box M1)
- Hspa8 (heat shock protein family A (Hsp70) member 8)
- Mdm2 (MDM2 proto-oncogene)
- Pik3r2 (phosphoinositide-3-kinase regulatory subunit 2)
- Pms1 (PMS1 homolog 1, mismatch repair system component)
- Ccne1 (cyclin E1)
- Tsc2 (TSC complex subunit 2)
- Hrg (histidine-rich glycoprotein)
- Mapk10 (mitogen-activated protein kinase 10)
- Trp73 (transformation related protein 73)
- Gstt1 (glutathione S-transferase, theta 1)
- Slc2a2 (solute carrier family 2 (facilitated glucose transporter), member 2)
- Myc (Myc proto-oncogene, bHLH transcription factor)
- Btc (betacellulin, epidermal growth factor family member)
- Muc3a (mucin 3A, cell surface associated)
- Ralb (Ras like proto-oncogene B)
- Pik3cg (phosphatidylinositol-4,5-bisphosphate 3-kinase catalytic subunit gamma)
- Calr (calreticulin)
- Tgfb3 (transforming growth factor, beta 3)
- Ralbp1 (ralA binding protein 1)
- Chd3 (chromodomain helicase DNA binding protein 3)
- Dact2 (dishevelled-binding antagonist of beta-catenin 2)
- Vnn1 (vanin 1)
- Pax6 (paired box 6)
- Akr7a5 (aldo-keto reductase family 7, member A5)
- Anxa2 (annexin A2)
- Heatr1 (HEAT repeat containing 1)
- Nme1 (NME/NM23 nucleoside diphosphate kinase 1)
- S100a8 (S100 calcium binding protein A8 (calgranulin A))
- Anxa5 (annexin A5)
- Hnrnpa2b1 (heterogeneous nuclear ribonucleoprotein A2/B1)
- Nfkb1 (nuclear factor of kappa light polypeptide gene enhancer in B cells 1, p105)
- Cd40 (CD40 antigen)
- Jak1 (Janus kinase 1)
- Ntrk3 (neurotrophic tyrosine kinase, receptor, type 3)
- Rala (Ras like proto-oncogene A)
- Mapk8 (mitogen-activated protein kinase 8)
- Eif5a (eukaryotic translation initiation factor 5A)
- Cdkn1a (cyclin dependent kinase inhibitor 1A)
- Tgfbr1 (transforming growth factor, beta receptor I)
- Src (src proto-oncogene, non-receptor tyrosine kinase)
- Ptprm (protein tyrosine phosphatase receptor type M)
- Kdm2b (lysine (K)-specific demethylase 2B)
- Pcsk1 (proprotein convertase subtilisin/kexin type 1)
- Pld1 (phospholipase D1)
- Eif5a2 (eukaryotic translation initiation factor 5A2)
- Trp63 (transformation related protein 63)
- Ace2 (angiotensin converting enzyme 2)
- Mir494 (microRNA 494)
- Mcm7 (minichromosome maintenance complex component 7)
- Nras (Nras proto-oncogene, GTPase)
- Tgfb2 (transforming growth factor, beta 2)
- Pgf (placental growth factor)
- Cd59a (CD59a antigen)
- Adgrb1 (adhesion G protein-coupled receptor B1)
- Cd59b (CD59b antigen)
- Raf1 (Raf1 proto-oncogene, serine/threonine kinase)
- Mapk1 (mitogen-activated protein kinase 1)
- Vegfd (vascular endothelial growth factor D)
- Ptprb (protein tyrosine phosphatase receptor type B)
- Hras (Hras proto-oncogene, GTPase)
- Sstr4 (somatostatin receptor 4)
- Rnf2 (ring finger protein 2)
- Tmprss3 (transmembrane protease, serine 3)
- Mir155 (microRNA 155)
- Dnmt3b (DNA methyltransferase 3B)
